Organism: Homo sapiens
Source: ChEA3 tissue library, brain
Content: genes co-expressed with the factor in samples of this tissue

Co-expressed genes (300):
RP5-862P8.3, C9orf43, TAB3P1, CTA-298G8.2, RAB28P3, SLC22A12, RP11-554D14.3, RP11-367O10.1, RP5-965K10.3, POU5F1P4, MRPL48P1, RP11-546B8.6, PSMC1P6, AC073264.6, ATP5PBP6, GALP, GCNT1P2, KIF19, RP11-59D5__B.3, NDUFB1P1, TTC36, RP11-501C14.9, UQCRFS1P1, HNRNPA1P30, SSUH2,
LAT, NUMBL, LZTS1, FDPSP6, ZNHIT1P1, GAGE10, LRAT, LRRC18, UBE2NL, GNA14, PRELID3BP11, AC067945.3, TRIM49D1, MTND5P30, AMIGO3, MST1P2, CHRNA3, RP11-719K4.7, FAM78A, BOLA3P4, RP11-744K17.3, RP11-715L17.1, FAM229A, TOP3B, GABRA3,
ZNF511-PRAP1, RP11-79E3.1, FAM24A, UNK, NPAT, RPS26P3, RP11-7G12.1, AC017081.2, HSPE1P4, RP11-453E17.3, CLUHP3, CPXM1, RP11-457I16.4, TRMT1L, RP11-9D8.1, KCNK15, ACSF2, MMP19, PGGHG, AC097523.1, AC005534.6, HOXB2, RP11-374M1.9, PSKH2, NHLH1,
CLMB, RAP2CP1, RP11-323A7.1, ATXN7L1, KCNMB3P1, POU3F4, HNRNPKP3, MED24, FAM86JP, BAZ2A, RPL36AP51, EBF3, AC093826.1, CH17-140K24.8, OR5AZ1P, NKAIN4, RPSAP44, NDUFA12P1, OR2T34, CDY7P, TRAPPC13P1, GSTM3P1, MTND3P2, SSTR2, MAPKAPK5P1,
OR2M5, ZNF519P1, KDM6B, TNIP2, RPS4XP18, RP11-739N20.3, SEC23IP, BMP2K, AC084219.2, RPL24P4, SEC31A, LMX1B, ZNF503, TRIM67, RP11-10D7.5, BNIP3P19, DNAJB5, RP11-315O8.1, CTD-2224J9.7, GPR68, BTBD17, TPT1P8, RP11-288G3.4, CTD-2278I10.6, C11orf96,
TFAP2A, RP11-25D10.2, NRBP1, DYRK3, MST1, RPL5P15, SCN11A, RHEX, XKR7, FBXO21, VSX2, RCC2P6, HNRNPA3P4, RP11-234B24.5, PCDHGB6, DPRXP5, RP11-17M15.2, CBFA2T2, TDG, JARID2, SEMA3F, SPTLC1P1, UTP18, LIX1, ADAMTS13,
CACNA1H, TUBB2B, RAC1P2, UNCX, SPRTN, EPG5, HRK, TMEM169, NOTUM, RP11-489C13.1, PDLIM1, RP11-677N16.1, NONO, LYG2, CH17-472G23.1, SMC4P1, BIN2, CD24, ENO1P1, OR3A2, RPL5P12, MN1, HMGN1P12, RP11-231P20.6, LPAR2,
VEZF1, DLL3, HOXB4, ATP13A1, SEMA3C, REM1, CIMIP2C, TCF20, UNGP1, EP300, KHDRBS1, TLX3, KDM4B, RPS3AP49, ZSCAN26, ABTB2, ZFTA, GTF2H4, TPSG1, JPT1, CAAP1, ULBP3, PTK7, ZSWIM4, UNC45A,
AOC3, RPS24P16, EPB41, METTL18, ABCC1, RPS26P47, SERPINA4, TRIM28, HIC2, SSBP3, EEF2, MSH6, FHIP1B, NXN, BAHCC1, OR2B7P, TXNIP, PHF21B, ADAMTS7, ORMDL3, PLXNA1, BUD13P1, DOT1L, BCRP8, ACTG1,
DYNLT4, RP11-401E5.2, RP11-533K11.1, XXBAC-B476C20.10, VPS33B, GDPD3, SCB-64M4.1, ZDHHC7, RPS11P6, ZNF71, NAXD, MTA1, H1-0, TMEM31, TUBB3, PBX1, PKN1, H3P36, SLC44A2, INA, HDAC1P2, RP11-467J12.2, CRMP1, GOLGA2P7, NR1I3,
RP11-428I12.1, MARCKSL1, DPYSL5, TTYH3, RPL34P27, RPL7AP3, MARCHF5, YBX1P6, ALG1L3P, CEP290, RAD23B, HINFP, NIPSNAP2, CNOT12, FUNDC2P2, DBN1, CARMIL3, KIRREL1, SNAPC3, RP4-730D4.1, MTCYBP14, RP4-614O4.11, FBXL19, GPC2, YWHAEP5,
ONECUT1, FBXO46, MXD4, RPL23AP63, SLC66A1, EFNA2, RP11-460N20.4, SMARCA4, SLU7, C3orf38, NKX2-3, ANKRD16, PRSS40A, PPP4R1L, LIMK2, PARM1, RP11-175P13.3, CSNK1E, OSBPL2, ZNF697, LTAP1, SYMPK, FAM53B, STARD5, SEC11C

Transcription factor: TBX10 (T-box transcription factor 10)
